Organism: Homo sapiens
Source: Harmonizome dataset DISEASES Text-mining Gene-Disease Association Evidence Scores
Set type: disease
Association: gene-disease associations from automated text-mining of biomedical literature
Measurement: association by text-mining

Genes (19):
CT45A1, BCL11A, PAX5, FUT4, GPR15, PAX2, EPHA7, HOXA5, BCL6, REL, CIITA, NCOA2, DAPK1, F10, JAK2, CSF3, CD5, CD79A, MMP9

Gene list: gray zone lymphoma
A lymphoma that is characterized by having cellular features of both classic Hodgkin's lymphomas and large B-cell Lymphomas. (Human Disease Ontology, DOID_5822)
